Organism: Mus musculus
Source: MSigDB 2026.2.Mm, Reactome pathways

Members (131):
- Ighv1-39 (immunoglobulin heavy variable 1-39)
- Ighv1-58 (immunoglobulin heavy variable 1-58)
- Vav3 (vav guanine nucleotide exchange factor 3)
- Ighv1-85 (immunoglobulin heavy variable 1-85)
- Ighv1-4 (immunoglobulin heavy variable 1-4)
- Ighe (Immunoglobulin heavy constant epsilon)
- Ighv1-11 (immunoglobulin heavy variable 1-11)
- Ms4a2 (membrane-spanning 4-domains, subfamily A, member 2)
- Ighv5-12-4 (immunoglobulin heavy variable 5-12-4)
- Ighv1-81 (immunoglobulin heavy variable 1-81)
- Ighv1-42 (immunoglobulin heavy variable 1-42)
- Ighv3-8 (immunoglobulin heavy variable 3-8)
- Igkv17-121 (immunoglobulin kappa variable 17-121)
- Ighv8-5 (immunoglobulin heavy variable 8-5)
- Ighv1-5 (immunoglobulin heavy variable 1-5)
- Ighv11-1 (immunoglobulin heavy variable 11-1)
- Ighv8-9 (immunoglobulin heavy variable 8-9)
- Ighv3-1 (immunoglobulin heavy variable 3-1)
- Itk (IL2 inducible T cell kinase)
- Ighv8-2 (immunoglobulin heavy variable 8-2)
- Ighv3-3 (immunoglobulin heavy variable 3-3)
- Ighv5-12 (immunoglobulin heavy variable 5-12)
- Igll1 (immunoglobulin lambda-like polypeptide 1)
- Calm3 (calmodulin 3)
- Ighv1-49 (immunoglobulin heavy variable 1-49)
- Nfatc3 (nuclear factor of activated T cells, cytoplasmic, calcineurin dependent 3)
- Txk (TXK tyrosine kinase)
- Ighv1-22 (immunoglobulin heavy variable 1-22)
- Ighv1-69 (immunoglobulin heavy variable 1-69)
- Igkv13-85 (immunoglobulin kappa chain variable 13-85)
- Ighv1-55 (immunoglobulin heavy variable 1-55)
- Lyn (Lyn proto-oncogene, Src family tyrosine kinase)
- Igkv1-131 (immunoglobulin kappa variable 1-131)
- Igkv12-98 (immunoglobulin kappa variable 12-98)
- Ighv1-66 (immunoglobulin heavy variable 1-66)
- Ighv1-37 (immunoglobulin heavy variable 1-37)
- Ighv3-4 (immunoglobulin heavy variable 3-4)
- Ighv5-9-1 (immunoglobulin heavy variable 5-9-1)
- Igkv2-109 (immunoglobulin kappa variable 2-109)
- Grb2 (growth factor receptor bound protein 2)
- Ighv1-76 (immunoglobulin heavy variable 1-76)
- Ighv11-2 (immunoglobulin heavy variable 11-2)
- Igkv13-84 (immunoglobulin kappa chain variable 13-84)
- Ighv1-16 (immunoglobulin heavy variable 1-16)
- Ighv1-72 (immunoglobulin heavy variable 1-72)
- Ighv1-54 (immunoglobulin heavy variable 1-54)
- Ighv5-2 (immunoglobulin heavy variable 5-2)
- Calm2 (calmodulin 2)
- Ighv1-61 (immunoglobulin heavy variable 1-61)
- Ighv1-71 (immunoglobulin heavy variable 1-71)
- Ppp3r1 (protein phosphatase 3, regulatory subunit B, alpha isoform (calcineurin B, type I))
- Ighv1-43 (immunoglobulin heavy variable 1-43)
- Ighv1-78 (immunoglobulin heavy variable 1-78)
- Ighv1-62-2 (immunoglobulin heavy variable 1-62-2)
- Ighv1-63 (immunoglobulin heavy variable 1-63)
- Igkv18-36 (immunoglobulin kappa chain variable 18-36)
- Ighv8-4 (immunoglobulin heavy variable 8-4)
- Igkv20-101-2 (immunoglobulin kappa chain variable 20-101-2)
- Ighv1-52 (immunoglobulin heavy variable 1-52)
- Ighv3-5 (immunoglobulin heavy variable 3-5)
- Igkv2-137 (immunoglobulin kappa chain variable 2-137)
- Grap2 (GRB2-related adaptor protein 2)
- Ighv1-19 (immunoglobulin heavy variable 1-19)
- Ighv1-31 (immunoglobulin heavy variable 1-31)
- Ighv12-3 (immunoglobulin heavy variable 12-3)
- Ighv3-6 (immunoglobulin heavy variable 3-6)
- Ighv1-75 (immunoglobulin heavy variable 1-75)
- Iglc1 (immunoglobulin lambda constant 1)
- Ighv5-6 (immunoglobulin heavy variable 5-6)
- Vav2 (vav guanine nucleotide exchange factor 2)
- Ighv1-23 (immunoglobulin heavy variable 1-23)
- Syk (spleen tyrosine kinase)
- Ighv1-18 (immunoglobulin heavy variable 1-18)
- Ighv1-15 (immunoglobulin heavy variable 1-15)
- Ighv5-9 (immunoglobulin heavy variable 5-9)
- Ighv1-80 (immunoglobulin heavy variable 1-80)
- Ighv8-6 (immunoglobulin heavy variable 8-6)
- Plcg1 (phospholipase C, gamma 1)
- Calm1 (calmodulin 1)
- Ighv8-12 (immunoglobulin heavy variable 8-12)
- Ighv8-13 (immunoglobulin heavy variable 8-13)
- Igkv1-135 (immunoglobulin kappa variable 1-135)
- Igkv8-21 (immunoglobulin kappa variable 8-21)
- Ighv14-2 (immunoglobulin heavy variable 14-2)
- Ighv15-2 (immunoglobulin heavy variable 15-2)
- Igkv15-103 (immunoglobulin kappa chain variable 15-103)
- Ighv1-74 (immunoglobulin heavy variable 1-74)
- Ppp3ca (protein phosphatase 3, catalytic subunit, alpha isoform)
- Ighv1-56 (immunoglobulin heavy variable 1-56)
- Ighv5-4 (immunoglobulin heavy variable 5-4)
- Ighv8-8 (immunoglobulin heavy variable 8-8)
- Ighv1-47 (immunoglobulin heavy variable 1-47)
- Iglc2 (immunoglobulin lambda constant 2)
- Ighv14-3 (immunoglobulin heavy variable 14-3)
- Plcg2 (phospholipase C, gamma 2)
- Shc1 (src homology 2 domain-containing transforming protein C1)
- Ighv1-67 (immunoglobulin heavy variable 1-67)
- Ighv1-50 (immunoglobulin heavy variable 1-50)
- Ighv1-36 (immunoglobulin heavy variable 1-36)
- Ighv1-9 (immunoglobulin heavy variable 1-9)
- Ighv1-64 (immunoglobulin heavy variable 1-64)
- Igkv1-133 (immunoglobulin kappa variable 1-133)
- Ighv1-12 (immunoglobulin heavy variable 1-12)
- Ighv5-16 (immunoglobulin heavy variable 5-16)
- Ighv1-7 (immunoglobulin heavy variable 1-7)
- Ighv1-62-3 (immunoglobulin heavy variable 1-62-3)
- Ighv1-20 (immunoglobulin heavy variable 1-20)
- Sos1 (SOS Ras/Rac guanine nucleotide exchange factor 1)
- Igkv1-35 (immunoglobulin kappa variable 1-35)
- Ighv4-1 (immunoglobulin heavy variable 4-1)
- Btk (Bruton agammaglobulinemia tyrosine kinase)
- Ighv14-4 (immunoglobulin heavy variable 14-4)
- Fcer1g (Fc receptor, IgE, high affinity I, gamma polypeptide)
- Ighv14-1 (immunoglobulin heavy variable 14-1)
- Igkv11-125 (immunoglobulin kappa variable 11-125)
- Lat (linker for activation of T cells)
- Ighv1-77 (immunoglobulin heavy variable 1-77)
- Ppp3cb (protein phosphatase 3, catalytic subunit, beta isoform)
- Lcp2 (lymphocyte cytosolic protein 2)
- Ighv1-34 (immunoglobulin heavy variable 1-34)
- Nfatc2 (nuclear factor of activated T cells, cytoplasmic, calcineurin dependent 2)
- Ighv1-84 (immunoglobulin heavy variable 1-84)
- Ighv1-26 (immunoglobulin heavy variable 1-26)
- Fcer1a (Fc receptor, IgE, high affinity I, alpha polypeptide)
- Igkv1-132 (immunoglobulin kappa variable 1-132)
- Ighv1-24 (immunoglobulin heavy variable 1-24)
- Ighv1-82 (immunoglobulin heavy variable 1-82)
- Ighv1-59 (immunoglobulin heavy variable 1-59)
- Vav1 (vav guanine nucleotide exchange factor 1)
- Ighv8-11 (immunoglobulin heavy variable 8-11)
- Ighv1-53 (immunoglobulin heavy variable 1-53)

Set: REACTOME_FCERI_MEDIATED_CA_2_MOBILIZATION
FCERI mediated Ca+2 mobilization
Exact source: R-MMU-2871809
